# VEMURAFENIB

Organism: Homo sapiens
Source: Harmonizome dataset DGIdb Drug Targets 2026
Set type: drug
Association: protein-drug associations by data aggregation and curation
Measurement: association by data aggregation

Genes (34):
SOX10, STAG3, STAG2, PREX2, BRAF, CIC, ATXN1L, TF, RAC1, MAP2K1, CDKN2A, TET2, NF1, NRAS, CBL, SMARCA4, PTEN, RB1, CHEK2, AKT3, MAP2K2, MITF, MET, AKT1, PIK3CA,
RAF1, FGFR2, ABCB1, HRAS, KRAS, TP53, YES1, CYP1A2, CYP3A4

Link: https://dgidb.org/results?searchType=drug&searchTerms=VEMURAFENIB
